Organism: Mus musculus
Source: miEAA, GO Annotations indirect mature

microRNAs (85):
mmu-let-7b-5p, mmu-miR-105, mmu-miR-1187, mmu-miR-1198-5p, mmu-miR-122-5p, mmu-miR-125b-5p, mmu-miR-129-5p, mmu-miR-136-5p, mmu-miR-140-5p, mmu-miR-149-5p, mmu-miR-155-5p, mmu-miR-15a-5p, mmu-miR-16-5p, mmu-miR-17-5p, mmu-miR-181a-5p, mmu-miR-182-5p, mmu-miR-1897-5p, mmu-miR-1904, mmu-miR-190a-5p, mmu-miR-195a-5p, mmu-miR-199a-3p, mmu-miR-1a-3p, mmu-miR-204-5p, mmu-miR-210-3p, mmu-miR-24-3p,
mmu-miR-26a-5p, mmu-miR-291a-3p, mmu-miR-294-3p, mmu-miR-295-3p, mmu-miR-297a-5p, mmu-miR-297b-5p, mmu-miR-297c-5p, mmu-miR-29a-3p, mmu-miR-29b-3p, mmu-miR-29c-3p, mmu-miR-301b-3p, mmu-miR-302a-3p, mmu-miR-302b-3p, mmu-miR-302d-3p, mmu-miR-3059-5p, mmu-miR-3098-3p, mmu-miR-30a-5p, mmu-miR-30b-5p, mmu-miR-30c-5p, mmu-miR-30d-5p, mmu-miR-30e-5p, mmu-miR-3105-3p, mmu-miR-324-3p, mmu-miR-324-5p, mmu-miR-326-3p,
mmu-miR-329-3p, mmu-miR-340-5p, mmu-miR-34a-5p, mmu-miR-34b-5p, mmu-miR-362-3p, mmu-miR-384-5p, mmu-miR-429-3p, mmu-miR-449a-5p, mmu-miR-466a-5p, mmu-miR-466d-5p, mmu-miR-466e-5p, mmu-miR-466f-3p, mmu-miR-466h-5p, mmu-miR-466i-3p, mmu-miR-466i-5p, mmu-miR-466j, mmu-miR-466k, mmu-miR-466l-5p, mmu-miR-466m-5p, mmu-miR-466n-5p, mmu-miR-466p-5p, mmu-miR-497a-5p, mmu-miR-499-5p, mmu-miR-503-5p, mmu-miR-511-3p,
mmu-miR-541-5p, mmu-miR-669a-5p, mmu-miR-669f-5p, mmu-miR-669h-3p, mmu-miR-669k-3p, mmu-miR-669l-5p, mmu-miR-669m-5p, mmu-miR-669p-5p, mmu-miR-804, mmu-miR-876-5p

microRNA set: skeletal muscle fiber development (GO:0048741)
